Organism: Homo sapiens
Source: miEAA, miRPathDB GO Biological process mature

microRNAs (5):
hsa-miR-503-3p, hsa-miR-187-3p, hsa-miR-6070, hsa-miR-145-5p, hsa-miR-21-5p

microRNA set: somatic recombination of immunoglobulin gene segments
